Gene list: GOBP_SODIUM_INDEPENDENT_ORGANIC_ANION_TRANSPORT
Species: Homo sapiens
Database: MSigDB 2026.2.Hs, GO biological process
Description: sodium-independent organic anion transport
Exact source: GO:0043252

Members (18):
SLC22A4, SLC22A6, SLC22A7, SLC22A9, SLC75A1, SLCO1A2, SLCO1B1, SLCO1B3, SLCO1B3-SLCO1B7, SLCO1B7, SLCO1C1, SLCO2A1, SLCO2B1, SLCO3A1, SLCO4A1, SLCO4C1, SLCO5A1, SLCO6A1
